Organism: Homo sapiens
Source: Enrichr library Rummagene transcription factors
Set type: gene sets mined from supplementary tables of open-access papers
Resource: https://rummagene.com/

Genes (24):
POLK, FOXP2, MEF2A, GBX1, POU2F1, HNRNPD, MBD4, POU2AF1, ZNF217, TP73, ZBTB33, CEBPB, FOXO3, POT1, TBX1, E2F4, ESRRB, SUB1, POLB, CENPB, MXD1, SMAD3, KMT2B, GLI1

Gene set: PMC4820104-pone.0152929.s014.docx-0-HNF4A HNF4A
Study: PMC4820104
